Disease: BH4-deficient hyperphenylalaninemia D
Species: Xenopus tropicalis
Database: Alliance of Genome Resources disease annotations
Description: A tetrahydrobiopterin (BH4)-deficient hyperphenylalaninemia that is characterized by mild transient hyperphenylalaninemia often detected by newborn screening and that has material basis in homozygous or compound heterozygous mutation in the PCBD gene, which encodes an enzyme involved in the salvage pathway for BH4, on chromosome 10q22.
Identifier: DOID:0081131
Synonyms: CADH deficiency; HPABH4D; HYPERPHENYLALANINEMIA, TETRAHYDROBIOPTERIN-DEFICIENT, DUE TO PTERIN-4-ALPHA-CARBINOLAMINE DEHYDRATASE DEFICIENCY; Hyperphenylalaninemia with Primapterinuria; PCBD DEFICIENCY; pterin-4 alpha-carbinolamine dehydratase 1 deficiency
Parent terms: is a autosomal recessive disease; is a tetrahydrobiopterin (BH4)-deficient hyperphenylalaninemia; is a phenylketonuria
Evidence codes: IEA electronic annotation

Associated genes (1):
- pcbd1 (pterin-4 alpha-carbinolamine dehydratase 1): implicated via orthology, IEA based on PCBD1 (Hsa)
